normal cellular ceramide level
Schizosaccharomyces pombe, PomBase single-locus phenotype annotations

A cell phenotype observed in the vegetative growth phase of the life cycle in which the amount of a ceramide measured in a cell is normal (i.e. indistinguishable from wild type).

Identifier: FYPO:0005595
Synonyms: normal cellular ceramide level during vegetative growth
Parent terms: is a normal level of substance in cell during vegetative growth

Genes whose perturbation gives this phenotype (1):
- mga2 (IPT/TIG ankyrin repeat-containing transcription regulator): mga2delta (deletion, Substance quantification) PMID:27053105; mga2delta (deletion, Substance quantification) PMID:42562571
